Disease: familial focal epilepsy with variable foci 1
Species: Saccharomyces cerevisiae S288C
Database: Alliance of Genome Resources disease annotations
Description: A familial focal epilepsy with variable foci that is characterized by focal seizures arising from different cortical regions in different family members and that has material basis in heterozygous mutation in the DEPDC5 gene on chromosome 22q12.
Identifier: DOID:0081421
Synonyms: FFEVF1; partial epilepsy with variable foci
Parent terms: is a familial focal epilepsy with variable foci
Evidence codes: IEA electronic annotation

Associated genes (1):
- IML1 (GTPase-activating protein IML1): implicated via orthology, IEA based on DEPDC5 (Hsa), Iml1 (Dme)
